Organism: Caenorhabditis elegans
Source: WormBase phenotype annotations

Genes whose perturbation gives this phenotype (5):
- air-1 (Aurora kinase): (RNAi) WBPaper00003325
- C53H9.2 (Large subunit GTPase 1 homolog): (RNAi) WBPaper00004402; (RNAi) WBPaper00004811
- icd-2 (Nascent polypeptide-associated complex subunit alpha): (RNAi) WBPaper00004402; (RNAi) WBPaper00004811
- lem-2 (LEM protein 2): (allele) WBPaper00046424
- tat-5 (Phospholipid-transporting ATPase;putative phospholipid-transporting ATPase tat-5): (allele) WBPaper00040428

Further genes annotated to more specific terms (26):
- dli-1 (Dynein light intermediate chain)
- rpn-9 (26S proteasome non-ATPase regulatory subunit 13)
- mcm-6 (DNA replication licensing factor mcm-6)
- spt-16 (FACT complex subunit spt-16)
- T24C4.5 (DNA primase)
- knl-3 (Kinetochore NuLl)
- rfc-4 (Replication factor C subunit 4)
- lin-5 (Spindle apparatus protein lin-5)
- top-2 (DNA topoisomerase 2 top-2)
- pri-1 (DNA primase small subunit)
- lig-1 (DNA ligase 1)
- let-99 (Protein let-99)
- pold-1 (DNA polymerase delta catalytic subunit)
- gpr-1 (G-protein regulator 1)
- cdl-1 (Histone RNA hairpin-binding protein)
- mix-1 (Mitotic chromosome and X-chromosome-associated protein mix-1)
- npp-1 (Nucleoporin Nup54 alpha-helical domain-containing protein)
- rpb-11 (putative DNA-directed RNA polymerase II subunit RPB11)
- capg-2 (CAP-G condensin subunit)
- rfc-3 (Replication factor C subunit 3)
- smc-4 (Structural maintenance of chromosomes protein 4)
- mcm-5 (DNA replication licensing factor mcm-5)
- cin-4 (DNA topoisomerase-like protein cin-4)
- T10B5.3 (Small-subunit processome Utp12 domain-containing protein;Utp12 domain-containing protein)
- mcm-3 (DNA replication licensing factor MCM3)
- gpr-2 (G-protein regulator 2)

Phenotype: nuclear position defective early emb
Embryos show defects in the placement of the nucleus to a specific location within the cell.
Identifier: WBPhenotype:0001027
Parent terms: is a nuclear positioning variant; is a nucleus defective early emb
Child terms with annotated genes: nucleus reforms cell division remnant early emb (26)
